GO term: fatty acid beta-oxidation using acyl-CoA oxidase
Species: Drosophila melanogaster
Database: Gene Ontology annotations
Description: A fatty acid beta-oxidation pathway in which the initial step, which converts an acyl-CoA to a trans-2-enoyl-CoA, is catalyzed by acyl-CoA oxidase; the electrons removed by oxidation pass directly to oxygen and produce hydrogen peroxide, which is cleaved by peroxisomal catalases. Fatty acid beta-oxidation begins with the addition of coenzyme A to a fatty acid, and ends when only two or three carbons remain (as acetyl-CoA or propionyl-CoA respectively).
Identifier: GO:0033540
Parent terms: is a fatty acid beta-oxidation
Aspect: biological process
Evidence codes: IBA biological aspect of ancestor; IC inferred by curator; IEA electronic annotation; IMP mutant phenotype; ISS sequence or structural similarity

Genes annotated directly (5):
- Mfe2 (peroxisomal Multifunctional enzyme type 2): involved in, IC PMID:21320074
- CG5265 (uncharacterized protein): involved in, ISS
- CRAT (Carnitine O-Acetyl-Transferase): involved in, ISS
- ACOX1 (acyl-CoA oxidase 1): involved in, IMP PMID:32169171; IEA; IBA
- CG17544 (uncharacterized protein): involved in, IEA; IBA

Genes annotated directly: involved in, IBA (4):
Acox3 Acox57D-d Acox57D-p CG4586
